Organism: Saccharomyces cerevisiae
Source: GTRD 18.06
Method: at least one ChIP-seq meta-cluster of the factor in the promoter, -1000 to +100 bp from the transcription start site

Bound genes (23):
ADE1, ADE12, ADE17, ADE2, ADE4, BUD14, GCV1, GCV2, GCV3, HIS1, IES5, MET6, MRPS17, MTD1, POP1, RDN5-1, STR3, TRZ1, YAL045C, YER091C-A, YFL063W, YFL064C, YFL065C

Factor: BAS1 (Bas1p)
